Organism: Homo sapiens
Source: miEAA, NPInter mature

microRNAs (1):
hsa-miR-155-3p

microRNA set: ZNF468
